Transcription factor: ZNF519 (zinc finger protein 519)
Species: Homo sapiens
Database: ChEA3 tissue library, pancreas
Content: genes co-expressed with the factor in samples of this tissue

Co-expressed genes (300):
OLA1P3, HELB, ZC3H11D, TOGARAM2, AL023806.1, HTRA4, AKR1B15, KCNV1, CCDC125, APOL4, KYNU, RP5-1000K24.2, KLRD1, ACSM2A, KCNB1, TPH2, GALR1, FGF13, RP11-455G16.1, IGFL4, PCDHA4, CPN2, KIAA2012, ABCA9, CTCFL,
ERVW-1, SLC27A5, RGR, CYB5R5, RP11-307A17.2, INO80C, CHP2, CFAP69, STK33, LINC00680, C2CD3, CFAP92, UTS2B, RP11-124L9.2, SFTPB, RP5-1063M23.3, RP11-169L17.3, RDH16, HLA-L, PRDM7, NTRK3, WDPCP, TTC34, ZNF562, WTIP,
ANKLE1, CSPG4P12, TEX9, B4GALNT2, SHISA9, MGAT4C, ANKRD20A19P, SLC2A5, AC008072.1, ZNF670-ZNF695, SLC14A2, PATE4, ZKSCAN3, SHC4, ZNF788P, CDH8, PARP15, C4BPB, KATNAL2, RP11-9J18.1, ZNF200, SMG1P7, SLC22A25, OR7E94P, TIGD1,
POU2AF1, DNAAF4, CACNB4, ACBD7, GOLGA8R, MTO1, KIR3DX1, ALG11, RP11-402K9.1, DNM1P51, GADL1, MTRFR, CECR7, KLF8, POLR1HASP, DNAH11, DDHD1, SULT1C5P, FTO, RP11-726G1.1, SLCO1A2, DYNAP, CYB5R4, EPS15P1, HNRNPA1P54,
MCF2L2, NEGR1, OR11A1, LECT2, TPCN2, KLHL33, RP11-10O17.1, SMAD2, CAPS2, LINC02898, ACOT11, NOS2P3, TMC2, RP11-452D2.2, MYORG, ZNF445, CMSS1, GRIN2B, MRPS5, EFCAB12, ASB3, USP6, ABCA6, L2HGDH, ZNF470,
ABCD1P2, REXO1L1P, CLN5, SPATA31E2P, C12orf76, GOLGA6L22, NXNL2, ACSM2B, RP11-12A20.6, FAM221A, ROCK1P1, CYP4A11, CA5A, BX004987.1, GLIPR1L2, ZAN, RP11-153M7.3, SIGLEC8, GSTM2, USP17L2, AC008132.13, KHDC1, CDKL5, PCSK5, CCDC122,
SUCLG2P4, ADH4, ORC6, ZNF646P1, CCDC144NL, DMRTC2, GTF2IP7, SPATA31B1P, RP11-74M13.4, C4orf36, RPL3L, CASP10, POTEC, CRYBB2P1, RP11-104C4.2, GOLGA2P11, MYO15A, MED9, TBC1D29P, CT476828.21, CT476828.5, LTO1, PPIP5K2, DNM1P34, USP17L23,
KCNE1, FAM90A2P, MPP4, TTC7B, SPATA31A3, FOXD4L5, MUC7, HLA-DQA1, NPAP1P4, DLGAP2, LILRB5, C12orf60, CHRNA7, SPATA31E1, RP11-432M8.5, CYSLTR1, HERC2P4, SLC22A20P, FAM169BP, RP11-395L14.13, FPGT-TNNI3K, ANTXRL, GRM6, HTN1, NOBOX,
LMAN1L, RBM28, DNM1P46, CCDC30, COL20A1, PATE2, TCP10L3, RP11-114H7.2, MYOM3, TUBB8, SLC7A15P, ACSM5P1, SHANK1, ABCC11, TMEM182, CT476828.20, RP11-646I6.3, FSIP2, ATXN3, GNRHR2, ARHGAP22, ARHGAP28, REXO1L6P, CYP4F8, GYG2P1,
MTND2P20, CCDC27, PPP1R26P2, FER1L5, RILPL2, WDR89, SPATA31D2P, AC009299.4, DNAJB8, ZNF19, CTD-2311M21.2, ABCA13, RNFT2, OR9G3P, CICP11, SRARP, STARD9, ACSBG1, RP11-822E23.6, CYP2E1, LRTM2, RPS6KA5, PLEKHD1, PLA2G2F, SRRM4,
SAG, OPRM1, USP17L7, PUS7L, USP17L15, SPATA31D5P, CLUHP11, KIF6, KIN, XKR4, PPP5D1P, FYB2, ALOX12P2, SPEF2, LRRTM4, HLA-V, SLC6A10P, TBC1D3P5, KLK2, SPATA31A7, VNN3P, MYCLP2, LPO, PLA2G4D, GOLGA2P5,
KLK3, SYNPO2L, TPD52L1, CYP4A22, SLC24A4, PDZD9, RP11-157L3.11, AGBL1, ZBTB8B, PDE6A, FERRY3, KRT42P, SIRPB1, RP13-580B18.2, OTOG, DCDC1, AZGP1P1, RYR3, CHAT, ARL17A, CNGB1, AC105342.1, MYLK3, FRK, DUX4L34
